Organism: Nakaseomyces glabratus CBS 138
Source: Gene Ontology annotations
Aspect: biological process
Evidence codes: IEA electronic annotation

Genes annotated directly (1):
- CAGL0G01364g: acts upstream of or within, IEA

GO term: glycyl-tRNA aminoacylation
The process of coupling glycine to glycyl-tRNA, catalyzed by glycyl-tRNA synthetase. The glycyll-tRNA synthetase is a class-II synthetase. The activated amino acid is transferred to the 3'-OH group of a glycine-accepting tRNA.
Identifier: GO:0006426
Parent terms: is a tRNA aminoacylation for protein translation
